Relations of Homo sapiens AGBL2 in curated interaction databases, through Pathway Commons

AGBL2 interacts with CEP70 (IntAct/BioGRID) [PMID 32296183]; NDUFB7 (IntAct/BioGRID) [PMID 32296183]; NUDT5 (BioGRID) [PMID 33961781]; ONECUT1 (BIND) [PMID 14988562]; TP53 (BioGRID) [PMID 20308539]; TP63 (BioGRID) [PMID 20308539]; TP73 (BioGRID) [PMID 20308539]; TPM2 (IntAct/BioGRID) [PMID 28514442].